Disease: Leiomyosarcoma, Epithelioid
Species: Homo sapiens
Database: DisGeNET, all sources
UMLS: C0205815
Class: Neoplastic Process

Score 0.3 or more (5):
CSF3, DMD, HMGA1, PTGS2, USP18

Score below 0.1, mostly text-mined (6):
- PGR (progesterone receptor)
- PDGFRA (platelet derived growth factor receptor alpha)
- PLAG1 (PLAG1 zinc finger)
- YWHAE (tyrosine 3-monooxygenase/tryptophan 5-monooxygenase activation protein epsilon)
- NR4A3 (nuclear receptor subfamily 4 group A member 3)
- NUTM2B (NUT family member 2B)
